Relations of Homo sapiens FBXO33 in curated interaction databases, through Pathway Commons

FBXO33 interacts with ARIH1 (BioGRID) [PMID 27565346]; ARL4C (IntAct/BioGRID) [PMID 28514442, 33961781]; ATXN3 (BioGRID) [PMID 30685895]; C1QBP (IntAct) [PMID 16797541]; CHCHD2 (BioGRID) [PMID 33961781]; CUL1 (IntAct/BioGRID/HPRD) [PMID 16797541, 21145461, 29103612]; CYLD (BioGRID) [PMID 31067453]; DDX39A (BioGRID) [PMID 32393512]; DDX3X (IntAct) [PMID 16797541]; HSP90AB1 (IntAct) [PMID 16797541]; HSPA9 (IntAct) [PMID 16797541]; IPO5 (IntAct) [PMID 16797541]; KLHL2 (IntAct/BioGRID) [PMID 28514442, 33961781]; MRPL17 (BioGRID) [PMID 24981860]; MRPL21 (BioGRID) [PMID 24981860]; NHP2 (BioGRID) [PMID 24981860]; RBX1 (IntAct/HPRD) [PMID 16797541]; SKP1 (IntAct/BioGRID/HPRD) [PMID 16797541, 27705803, 33961781]; STYX (IntAct/BioGRID) [PMID 27880917]; VTN (IntAct/BioGRID) [PMID 28514442, 33961781]; YBX1 (IntAct/BioGRID/HPRD) [PMID 16797541, 24981860]; YBX2 (BioGRID) [PMID 33961781].
FBXO33 is in a complex with CUL1 (IntAct) [PMID 14681455, 15520277, 16797541, 34445249]; RBX1 (IntAct) [PMID 14681455, 15520277, 16797541, 34445249]; SKP1 (IntAct) [PMID 14681455, 15520277, 16797541, 34445249].